GO term: G protein-coupled receptor signaling pathway, coupled to cyclic nucleotide second messenger
Species: Danio rerio
Database: Gene Ontology annotations
Description: A G protein-coupled receptor signaling pathway in which the signal is transmitted via the activation or inhibition of a nucleotide cyclase activity and a subsequent change in the concentration of a cyclic nucleotide.
Identifier: GO:0007187
Synonyms: G protein signaling, coupled to cyclic nucleotide second messenger; G protein signalling, coupled to cyclic nucleotide second messenger; G-protein coupled receptor signaling pathway, coupled to cyclic nucleotide second messenger; G-protein signaling, coupled to cyclic nucleotide second messenger; G-protein signalling, coupled to cyclic nucleotide second messenger; GPCR signaling pathway via cyclic nucleotide second messenger
Parent terms: is a G protein-coupled receptor signaling pathway
Aspect: biological process
Evidence codes: IBA biological aspect of ancestor

Genes annotated directly: involved in, IBA (17):
chrm3a, chrm4a, htr7d, or90e2, htr7a, htr5aa, htr4, htr7c, si:dkey-247m21.3, taar19s, htr6, htr1aa, hrh2a, or90b1, htr1fa, htr2cl2, htr2aa
